Relations of Homo sapiens ZNF37A in curated interaction databases, through Pathway Commons

ZNF37A interacts with CUL3 (BioGRID) [PMID 35563538]; H1-2 (IntAct/BioGRID) [PMID 30021884]; TRIM28 (BioGRID) [PMID 33961781].